Compounds and their targets, Probes & Drugs
Organism: Homo sapiens

PD242035: LIMK1 (biochemical pActivity 6.18)
THNAN69: LIMK1 (biochemical pActivity 6.6; cellular pActivity 6.39); LIMK2 (degrader; biochemical pActivity 6.6; cellular pActivity 8.05)
PD128246: LIMK1 (biochemical pActivity 7.66); LIMK2 (biochemical pActivity 8.85)
CRT 0105950: LIMK1 (cellular pActivity 9.52)
TH257: LIMK1 (inhibitor; biochemical pActivity 6.24; cellular pActivity 6.64); LIMK2 (inhibitor; biochemical pActivity 5.63; cellular pActivity 6.88)
BMS-5: LIMK1 (inhibitor; biochemical pActivity 8.15; cellular pActivity 7.22); LIMK2 (inhibitor; biochemical pActivity 8.1; cellular pActivity 7.77)
PD085152: LIMK2 (biochemical pActivity 6.44); MAPK14 (biochemical pActivity 8.4); LIMK1 (biochemical pActivity 6.6)
BMS-3: LIMK2 (biochemical pActivity 7.04; cellular pActivity 8.01); LIMK1 (biochemical pActivity 7.38; cellular pActivity 7.7)
TH470: LIMK2 (biochemical pActivity 8.15; cellular pActivity 7.64); LIMK1 (cellular pActivity 6.19)
PD218289: LIMK2 (cellular pActivity 7.02)
PMID19831390C22m: LIMK2 (inhibitor; biochemical pActivity 9.1; cellular pActivity 9.1)
Lin28-let-7a antagonist 1: LIN28A (biochemical pActivity 5.39)
TPEN: LIN28A (biochemical pActivity 5.6); MAPT (biochemical pActivity 4.95)
PD004418: LIP (inhibitor; covalent)
PD005274: LIP (inhibitor; covalent)
PD194539: LIP (inhibitor; covalent)
PD194965: LIP (inhibitor; covalent)
PD195097: LIP (inhibitor; covalent)
PD195099: LIP (inhibitor; covalent)
PD193333: LIP1 (inhibitor; covalent)
PD193340: LIP1 (inhibitor; covalent)
PD193357: LIP1 (inhibitor; covalent)
PD195352: LIP1 (inhibitor; covalent)
Lalistat 2: LIPA (biochemical pActivity 6.82)
Lalistat 1: LIPA (biochemical pActivity 7.17)
PD194506: LIPB (inhibitor; covalent)
NCI-159878: LIPE (biochemical pActivity 5.53)
PD179851: LIPE (biochemical pActivity 6.29)
ETHIOFENCARB: LIPE (biochemical pActivity 6.43)
NCI-58425: LIPE (biochemical pActivity 6.68)
NNC0076-0079: LIPE (biochemical pActivity 6.74)
PD119455: LIPE (biochemical pActivity 7.7); ACHE (biochemical pActivity 7.0)
PD217587: LIPE (cellular pActivity 6.89)
HSL-IN-1: LIPE (inhibitor; biochemical pActivity 8.7; cellular pActivity 8.7)
PMID15026062C41: LIPE (inhibitor; biochemical pActivity 9.0)
PD193388: LIPF (inhibitor; covalent); TRIREDRAFT_60489 (inhibitor; covalent)
Endothelial lipase inhibitor-1: LIPG (biochemical pActivity 4.09; cellular pActivity 7.31)
PD218257: LIPG (biochemical pActivity 5.7; cellular pActivity 5.4); LPL (biochemical pActivity 5.1; cellular pActivity 4.9)
PD128443: LIPG (biochemical pActivity 7.54)
compound 12 [PMID: 31990537]: LIPG (inhibitor; biochemical pActivity 8.3; cellular pActivity 7.22); LIPC (cellular pActivity 8.7)
